Organism: Homo sapiens
Source: Harmonizome dataset Reactome Pathways 2024
Set type: pathway
Association: protein-pathway associations from curated pathways
Measurement: association by literature curation

Genes (292):
AARS1, AARS2, AIMP1, AIMP2, APEH, AURKAIP1, CARS1, CARS2, CHCHD1, DAP3, DARS1, DARS2, DDOST, EARS2, EEF1A1, EEF1A2, EEF1B2, EEF1D, EEF1E1, EEF1G, EEF2, EIF1AX, EIF2B1, EIF2B2, EIF2B3,
EIF2B4, EIF2B5, EIF2S1, EIF2S2, EIF2S3, EIF3A, EIF3B, EIF3C, EIF3D, EIF3E, EIF3F, EIF3G, EIF3H, EIF3I, EIF3J, EIF3K, EIF3L, EIF3M, EIF4A1, EIF4A2, EIF4B, EIF4E, EIF4EBP1, EIF4G1, EIF4H,
EIF5, EIF5B, EPRS1, ERAL1, ETF1, FARS2, FARSA, FARSB, FAU, GADD45GIP1, GARS1, GFM1, GFM2, GSPT1, GSPT2, HARS1, HARS2, HEMK2, IARS1, IARS2, KARS1, KGD4, LARS1, LARS2, MARS1,
MARS2, MRPL1, MRPL10, MRPL11, MRPL12, MRPL13, MRPL14, MRPL15, MRPL16, MRPL17, MRPL18, MRPL19, MRPL2, MRPL20, MRPL21, MRPL22, MRPL23, MRPL24, MRPL27, MRPL28, MRPL3, MRPL30, MRPL32, MRPL33, MRPL34,
MRPL35, MRPL36, MRPL37, MRPL38, MRPL39, MRPL4, MRPL40, MRPL41, MRPL42, MRPL43, MRPL44, MRPL45, MRPL46, MRPL47, MRPL48, MRPL49, MRPL50, MRPL51, MRPL52, MRPL53, MRPL54, MRPL55, MRPL57, MRPL58, MRPL9,
MRPS10, MRPS11, MRPS14, MRPS15, MRPS16, MRPS17, MRPS18A, MRPS18B, MRPS18C, MRPS2, MRPS21, MRPS22, MRPS23, MRPS24, MRPS25, MRPS26, MRPS27, MRPS28, MRPS30, MRPS31, MRPS33, MRPS34, MRPS35, MRPS5, MRPS6,
MRPS7, MRPS9, MRRF, MTFMT, MTIF2, MTIF3, MTRF1L, NARS1, NARS2, OXA1L, PABPC1, PARS2, PPA1, PPA2, PTCD3, QARS1, RARS1, RARS2, RPL10, RPL10A, RPL10L, RPL11, RPL12, RPL13, RPL13A,
RPL14, RPL15, RPL17, RPL18, RPL18A, RPL19, RPL21, RPL22, RPL22L1, RPL23, RPL23A, RPL24, RPL26, RPL26L1, RPL27, RPL27A, RPL28, RPL29, RPL3, RPL30, RPL31, RPL32, RPL34, RPL35, RPL35A,
RPL36, RPL36A, RPL36AL, RPL37, RPL37A, RPL38, RPL39, RPL39L, RPL3L, RPL4, RPL41, RPL5, RPL6, RPL7, RPL7A, RPL8, RPL9, RPLP0, RPLP1, RPLP2, RPN1, RPN2, RPS10, RPS11, RPS12,
RPS13, RPS14, RPS15, RPS15A, RPS16, RPS17, RPS18, RPS19, RPS2, RPS20, RPS21, RPS23, RPS24, RPS25, RPS26, RPS27, RPS27A, RPS27L, RPS28, RPS29, RPS3, RPS3A, RPS4X, RPS4Y1, RPS4Y2,
RPS5, RPS6, RPS7, RPS8, RPS9, RPSA, SARS1, SARS2, SEC11A, SEC11C, SEC61A1, SEC61A2, SEC61B, SEC61G, SPCS1, SPCS2, SPCS3, SRP14, SRP19, SRP54, SRP68, SRP72, SRP9, SRPRA, SRPRB,
SSR1, SSR2, SSR3, SSR4, TARS1, TARS2, TRAM1, TRMT112, TSFM, TUFM, UBA52, VARS1, VARS2, WARS1, WARS2, YARS1, YARS2

Gene set: Translation
The cellular metabolic process in which a protein is formed, using the sequence of a mature mRNA molecule to specify the sequence of amino acids in a polypeptide chain. Translation is mediated by the ribosome, and begins with the formation of a ternary complex between aminoacylated initiator methionine tRNA, GTP, and initiation factor 2, which subsequently associates with the small subunit of the ribosome and an mRNA. Translation ends with the release of a polypeptide chain from the ribosome. (Gene Ontology, GO_0006412)
Link: https://reactome.org/PathwayBrowser/#/R-HSA-72766
